FBXO3
Homo sapiens, Harmonizome dataset Pathway Commons Protein-Protein Interactions

F-box protein 3. This gene encodes a member of the F-box protein family which is characterized by an approximately 40 amino acid motif, the F-box. The F-box proteins constitute one of the four subunits of the ubiquitin protein ligase complex called SCFs (SKP1-cullin-F-box), which function in phosphorylation-dependent ubiquitination. The F-box proteins are divided into 3 classes: Fbws containing WD-40 domains, Fbls containing leucine-rich repeats, and Fbxs containing either different protein-protein interaction modules or no recognizable motifs. The protein encoded by this gene belongs to the Fbxs class. Alternative splicing of this gene generates 2 transcript variants diverging at the 3' end. [provided by RefSeq, Jul 2008] (NCBI Entrez Gene Database, 26273)

Link: http://www.ncbi.nlm.nih.gov/gene/26273
Set type: interacting protein
Association: protein-protein associations from low-throughput or high-throughput protein-protein interaction data
Measurement: association by data aggregation

Genes (75):
RBX1, PML, CUL3, UBD, CUL1, TBK1, AHCYL2, HSP90AB1, HNRNPH3, PPP2R1B, LRRC47, BMPR1B, CCT3, OCRL, HSPA5, HSPA4L, CCNT1, DCP2, MLLT1, YWHAB, COPS5, TUBA1A, TUBB3, KIF11, NEDD8,
SIRT1, HIPK2, FBN2, NDUFS1, CDK9, TSLIG3A, TNIP3, TNFAIP3, ZFP91, HSPA2, PCMT1, ZNF579, YWHAH, HYOU1, CCT2, GLDC, DECR1, CCT4, HSPH1, SMURF1, ALDH9A1, HSPA4, TUBB, SKP1, SMAD3,
USP11, NUP98, RNH1, TUBA1C, PPM1G, CNKSR2, SMAD1, TUBB4B, DCAF16, PPP6R3, UBC, SMAD2, CCT5, TUBB4A, EP300, TGFBR1, MCM6, HSP90AA1, ACAD11, SRRM2, AFF4, RAE1, UBE2O, CCT8, AHCYL1
